# nucleus (part 7 of 9)

Organism: Mus musculus
Source: Gene Ontology annotations
Aspect: cellular component
Further genes annotated only to more specific terms: 3701
Evidence codes: EXP inferred from experiment; IBA biological aspect of ancestor; IC inferred by curator; IDA direct assay; IEA electronic annotation; IEP expression pattern; IGI genetic interaction; IMP mutant phenotype; IPI physical interaction; ISA sequence alignment; ISO sequence orthology; ISS sequence or structural similarity; NAS non-traceable author statement; TAS traceable author statement

A membrane-bounded organelle of eukaryotic cells in which chromosomes are housed and replicated. In most cells, the nucleus contains all of the cell's chromosomes except the organellar chromosomes, and is the site of RNA synthesis and processing. In some species, or in specialized cell types, RNA metabolism or DNA replication may be absent.

Genes annotated directly, continued:
- Pax6: is active in, IBA | located in, IDA (part of diencephalon) PMID:11209945; IDA (part of hypothalamus) PMID:11209945; IDA (part of thalamus) PMID:11209945; IDA PMID:12050133; 13 more
- Ip6k1: is active in, IBA | located in, IDA PMID:11502751; IEA
- Prdm13: is active in, IBA | located in, IDA PMID:24370451; IEA
- Maf: is active in, IBA | located in, IDA (part of renal proximal convoluted tubule) PMID:15249232; IEA
- Gnb5: located in, IDA PMID:15897264
- Glis2: is active in, IBA | located in, IDA PMID:17344476; IDA PMID:18227149; IDA PMID:21127075; IEA
- Batf: is active in, IBA | located in, IDA PMID:19578362; IEA
- Zswim1: located in, IDA PMID:11555636
- Znhit1: located in, IDA PMID:19501046; EXP PMID:29138493; EXP PMID:33913477; IEA; 1 more
- Rhox8: located in, IDA (part of granulosa cell) PMID:23536368; IDA (part of theca cell) PMID:23536368; IDA (part of epithelial cell; part of epididymis) PMID:25972016; IDA (part of Sertoli cell; part of testis) PMID:25972016; 1 more
- Pard6a: is active in, IBA | located in, IDA PMID:10954424
- Drosha: is active in, IBA | located in, EXP PMID:29784949; IEA; ISO
- Kin: is active in, IBA | located in, EXP PMID:15252136; IDA PMID:8954809; IEA; ISO
- Ncoa3: is active in, IBA | located in, IDA PMID:11555636; IEA; ISO
- Gck: located in, IDA PMID:10713097; IDA (part of hepatocyte) PMID:24187134; IEA; ISO
- Rassf5: is active in, IBA | located in, IDA PMID:22173032
- Rfc1: is active in, IBA | located in, IDA PMID:11555636; IEA; ISO
- Baz1b: located in, IDA PMID:11980720; IEA; ISO
- Phb1: located in, IDA PMID:18480465; IDA PMID:20959514; IEA; ISO
- Sox7 (SRY (sex determining region Y)-box 7): is active in, IBA | located in, IDA PMID:10320775; IDA PMID:21146513; IEA; ISO
- Phip (pleckstrin homology domain interacting protein): is active in, IBA | located in, IDA PMID:17636024; IDA (part of type B pancreatic cell; part of islets of Langerhans) PMID:17636024; IDA (part of pancreatic A cell; part of islets of Langerhans) PMID:17636024; IEA; 1 more
- Arid1b: located in, IDA PMID:26937011; IEA; ISO
- Cbll1: located in, NAS PMID:29507755; IDA PMID:29547716; IEA
- Fam120b: is active in, IBA | located in, IDA PMID:17595322; IEA
- Arl4d: located in, IDA PMID:12414990; IEA
- Aars1: is active in, ISS; IEA; ISO | located in, IEA
- Pou2f1: located in, IDA PMID:11937630; IDA PMID:15024082; IDA PMID:15613485; IDA PMID:7969117; 4 more
- Wwp2: located in, IDA PMID:15047715; IDA (part of hypertrophic chondrocyte) PMID:21427722; IEA; ISO
- Gnaq: located in, EXP PMID:18802028; IEA
- Fosb: is active in, IBA | located in, EXP PMID:17241283; EXP PMID:23303048; EXP PMID:2498083; EXP PMID:30902680; 3 more
- Usp12: is active in, IBA | located in, ISS; IEA; ISO; ISO PMID:26811477
- Hoxa9: is active in, IBA | located in, IDA PMID:15161102; IEA; ISS; ISO
- Nsd2: is active in, IBA | located in, IDA PMID:19483677; IEA; ISO
- Setd5: located in, IDA PMID:27864380; IEA
- Ccl27a: located in, EXP PMID:10559234; EXP PMID:12133963; IDA PMID:10559234; IDA PMID:12133963; 1 more
- Smc3: located in, IDA (exists during mitotic telophase; exists during mitotic interphase) PMID:10375619; IDA PMID:12759374; IEA
- Tex15 (testis expressed gene 15 meiosis and synapsis associated): is active in, IBA | located in, EXP PMID:18283110; IDA PMID:32381626; IDA PMID:32719317; IEA
- Myc: is active in, IBA; ISO | located in, IDA PMID:11872843; IDA (part of keratinocyte; part of epidermis basal layer) PMID:17631878; IDA (part of basal cell; part of epidermis basal layer) PMID:17631878; IDA PMID:18625840; 8 more
- Rec8: located in, EXP PMID:12034751; IDA PMID:12759374; EXP PMID:16855401; EXP PMID:22346761; 2 more
- Sash3: is active in, IBA | located in, IDA PMID:16227612
- C1d: located in, EXP PMID:9405624; IEA; ISO
- Mov10 (Mov10 RISC complex RNA helicase): located in, IDA PMID:28662698; IEA
- Map3k20: located in, IDA PMID:11042189; IEA; ISO
- Taf12: is active in, IPI with Ercc1 PMID:22323595 | located in, IDA PMID:18722179; IDA (part of liver) PMID:22323595; IEA; ISS; 1 more
- Abraxas1: is active in, IBA | located in, NAS PMID:20656689; ISS; IEA; ISO
- Eeig1: located in, IDA PMID:32741026; IEA
- Spn (sialophorin): located in, EXP PMID:19696198; IEA; ISO
- Thra: is active in, IBA | located in, IDA PMID:17952069; EXP PMID:20078863; IEA; ISO
- Myf5: is active in, IBA; IEA; ISO | located in, TAS PMID:1846704; IEA
- Papss1: is active in, ISO | located in, IEA
- Dmrt1: is active in, IBA | located in, IDA PMID:11040213; IDA (part of female germ cell; part of germ cell of ovary) PMID:21621532; IEA; ISO
- Glrx: located in, IDA PMID:11213470
- Lsm4: located in, EXP PMID:10629062; ISS; IEA; ISO
- Hoxa5: is active in, IBA | located in, IDA (part of fibroblast) PMID:2890554; IDA PMID:8635464; IEA; ISO
- Tbx6: is active in, IBA | located in, IDA (part of mesodermal cell; part of tail unsegmented mesenchyme) PMID:15986483; IEA
- Jarid2: is active in, IBA | located in, EXP PMID:10807864; EXP PMID:10913339; IDA PMID:12890668; IDA PMID:20064375; 3 more
- Tppp: located in, IDA PMID:18028908; IEA; ISO
- Bsx (brain specific homeobox): is active in, IBA | located in, EXP PMID:17353277; IDA (part of arcuate nucleus) PMID:17550780; IDA PMID:17353277; IEA
- Ipo7: located in, IDA PMID:34995814; IDA PMID:35922041; IEA
- Hmgb3 (high mobility group box 3): located in, IDA PMID:12714519; IEA; ISS
- Samd7 (sterile alpha motif domain containing 7): is active in, IBA | located in, IDA PMID:23565263; IDA PMID:28900001; IEA; ISO
- Ankrd49: located in, EXP PMID:26043108; IEA
- Tsg101 (tumor susceptibility gene 101): located in, IC PMID:10888872; IEA; ISO
- Ttc4: is active in, IBA | located in, IDA PMID:17335777; IDA PMID:19390865; EXP PMID:24913909; ISS; 2 more
- Parg: is active in, IBA | located in, IDA PMID:15282315; ISS; IEA; ISO
- Sumo1: is active in, IBA | located in, IDA PMID:15767674; IDA PMID:21931855; ISS; IEA; 1 more
- Setbp1: located in, IEA; ISO PMID:11231286
- Nfatc2ip: located in, IC PMID:8943202; IEA
- Atn1 (atrophin 1): is active in, IBA | located in, IDA PMID:12464607; IC PMID:16702404; IDA PMID:19681162; ISS; 2 more
- Nipbl: located in, EXP PMID:23967866; EXP PMID:24287868; EXP PMID:28041881; EXP PMID:28914604; 3 more
- Phox2b: is active in, IBA | located in, IDA (part of midgut) PMID:10536054; IDA (part of migratory neural crest cell; part of midgut) PMID:16854219; IDA PMID:9758704; IEA
- Mpo: is active in, IEA; ISO | located in, IEA
- Polr2b: located in, IC PMID:22287103; ISS; IEA; ISO
- Zbtb42: is active in, IBA | located in, IDA PMID:18262495; IDA PMID:21193930; IEA; ISO
- Itch (itchy, E3 ubiquitin protein ligase): located in, IDA PMID:11555636; ISS; IEA; ISO
- Patl2: is active in, IBA | located in, IDA PMID:20826699; IEA
- E2f5: located in, IDA (part of neurecto-epithelial cell; part of brain) PMID:16172982; IDA (part of neurecto-epithelial cell; part of hindbrain) PMID:16172982; IEA
- Zeb1: is active in, IBA | located in, IDA PMID:14643678; IDA PMID:20346398; IEA; ISO
- Morn2: located in, EXP PMID:19913896; IEA
- Klhdc2 (kelch domain containing 2): is active in, ISS; IEA; ISO | located in, IEA; ISO
- Supt4a: is active in, IEA; ISO | located in, IEA; ISO
- Mitf: is active in, IBA; ISO | located in, IDA PMID:12235125; IC PMID:14575687; EXP PMID:8622664; IEA; 1 more
- Eaf2 (ELL associated factor 2): located in, ISO PMID:12907652
- Cecr2: located in, IDA PMID:34197713; IEA; ISO
- Pawr: is active in, IBA | located in, IDA PMID:12917339; IDA PMID:14627703; IEA; ISO
- Zfp445: is active in, IBA | located in, IDA PMID:30602440; IEA; ISO
- Mbtd1: is active in, IBA | located in, IEA; ISS
- Ehmt2 (euchromatic histone lysine N-methyltransferase 2): is active in, IBA | located in, IDA (part of fibroblast) PMID:15493016; IDA PMID:15774718; IDA PMID:16702210; IDA PMID:22770845; 5 more
- Bhlhe22 (basic helix-loop-helix family, member e22): is active in, IBA | located in, IDA (part of neuron) PMID:22284184; IEA
- Sart3: is active in, ISO | located in, IEA; ISO; ISO PMID:10761712
- Cimap3: located in, IDA PMID:20643351; IDA (part of adipocyte) PMID:20643351; IEA
- Hsf2: is active in, IBA | located in, IDA PMID:11032181; IDA PMID:18434628; IEA
- Zfp207: is active in, IBA | located in, IDA PMID:10716735; IDA PMID:9832628; IEA; ISO
- Mycn: is active in, IBA | located in, IDA PMID:15716345; IDA PMID:19796622; IEA; ISO
- Per3: is active in, IBA | located in, EXP PMID:10428031; EXP PMID:11591712; EXP PMID:11865049; EXP PMID:14701732; 3 more
- Fabp4: is active in, IBA | located in, IDA PMID:17516629; IDA PMID:17761196; IEA
- Zfp212: is active in, IC PMID:34815492; IBA; IEA | located in, ISO PMID:34815492
- Eif4a3: located in, IDA PMID:18480465; ISS; IEA; ISO
- Rad51d: located in, EXP PMID:19327148; IDA (part of fibroblast) PMID:19327148; IEA
- Tal1: is active in, IBA | located in, IDA PMID:19011221; IDA PMID:19497860; IDA PMID:9391090; IEA; 1 more
- Platr2: is active in, IDA PMID:26048247
- Ing1: is active in, IBA | located in, IMP PMID:12054579; NAS PMID:28554894; IEA
- Pfn1: is active in, IBA | located in, IDA PMID:15615774; IEA; ISO
- Midn: is active in, IBA | located in, EXP PMID:10974535; IDA PMID:24187134; IEA; ISO
- Irf2bp1: is active in, IBA | located in, IEA; ISO PMID:12799427
- Cgas (cyclic GMP-AMP synthase): is active in, IDA PMID:35210392; IBA; ISO | located in, IDA PMID:31544964; EXP PMID:31808743; ISS; IEA; 1 more
- Sox5: is active in, IBA | located in, EXP PMID:9755172; IDA (part of chondrocyte) PMID:9755172; IDA PMID:20668334; IEA
- Pus1 (pseudouridine synthase 1): is active in, IDA PMID:15327771; IBA | located in, IDA PMID:15327771; ISS; IEA; ISO
- Spin1: located in, EXP PMID:9053325; ISS; IEA; ISO
- Wrnip1 (Werner helicase interacting protein 1): is active in, IBA | located in, IDA PMID:11301316; IEA; ISO
- Insm2 (insulinoma-associated 2): is active in, IBA | located in, IEA; ISS PMID:11221845
- Platr25: is active in, IDA PMID:26048247; IBA | located in, IEA
- Kat6a: is active in, IBA | located in, IDA PMID:10716735; ISS; IEA; ISO
- Cenpo: located in, NAS PMID:36085283; IEA
- Pias2 (protein inhibitor of activated STAT 2): located in, EXP PMID:12193603; IDA PMID:16522640; IEA; ISO; 1 more
- Nr1h3: is active in, IBA | located in, IDA PMID:14739254; IMP PMID:27383786; IEA; ISO
- Psma8: is active in, IBA | located in, IDA PMID:31437213; IEA
- Npat: is active in, IBA | located in, EXP PMID:17003125; IEA; ISO
- Nav3: located in, IDA PMID:12062803
- Epop: located in, EXP PMID:27863225; IEA
- Bex2 (brain expressed X-linked 2): is active in, IBA | located in, ISS; IEA; ISO; ISO PMID:15958283
- Ptbp1: is active in, IPI with Lncpnky PMID:25800779; IBA | located in, IDA PMID:10716735; IEA
- Tbx18: is active in, IBA | located in, IDA PMID:17584735; IEA; ISO
- Btbd3: located in, IDA PMID:24179155; IEA
- Piwil2: is active in, IBA | located in, IDA PMID:27856912; IEA; ISO
- Nhej1: is active in, ISO | located in, IEA; ISS; ISO; ISS PMID:16439204; 1 more
- Zfp69: is active in, IBA | located in, IDA PMID:26232096; IEA
- Dut: is active in, IEA; ISO PMID:8631816 | located in, ISS; IEA; ISO
- Arid4a: is active in, IBA | located in, NAS PMID:28554894; IEA; ISO
- Zc3h8: located in, IDA PMID:11318609; IEA
- Mettl8: located in, IDA PMID:15992539; IEA
- Lhx2: is active in, IBA | located in, IDA PMID:18076286; IDA (part of somatic stem cell; part of hair follicle) PMID:24012369; IMP PMID:26371318; IMP PMID:28053041; 1 more
- Atf1: located in, NAS PMID:12871976; EXP PMID:1531847; IEA; ISO; 1 more
- Mkrn3: located in, EXP PMID:34692086; IEA; ISO
- Zbp1: is active in, IBA | located in, EXP PMID:23283962; IDA PMID:28607035; IDA PMID:32200799; IDA PMID:32296175; 3 more
- Cops8: located in, IDA (part of trophoblast cell) PMID:14636993; IEA; ISO
- Snhg3: is active in, IDA PMID:27783602
- Sycp2l: located in, IDA (part of oocyte) PMID:26362258; IEA; ISO
- Cenpp: is active in, IBA | located in, NAS PMID:36085283; IEA
- Fbxo34: located in, EXP PMID:33842473; IEA
- Rb1: located in, IDA PMID:10082561; IDA (part of macrophage; part of liver) PMID:15616565; IDA (part of adrenocorticotropic hormone secreting cell; part of future neurohypophysis) PMID:15701640; IDA (part of white adipocyte) PMID:16513252; 5 more
- Hpse: located in, IDA PMID:15793281; IDA PMID:17689495; IEA; ISO
- Cited2: is active in, IBA | located in, IDA PMID:17932483; IDA PMID:18653562; IDA PMID:9811838; IEA; 2 more
- Rsbn1: is active in, IBA | located in, IDA PMID:14724137; IDA PMID:34185806; IEA
- Maz: is active in, IBA | located in, IDA PMID:11527412; IDA PMID:15094381; IDA PMID:26089202; IEA
- Dspp: is active in, IBA | located in, IDA (part of odontoblast) PMID:19001636; ISO (part of ureteric bud) PMID:23525114
- Mir539: located in, IDA PMID:24710105
- Myf6: is active in, IBA | located in, TAS PMID:1846704; IEA
- Egr2: is active in, IBA | located in, IC PMID:10704452; IDA PMID:15282162; IDA PMID:17938205; IDA PMID:16675951; 1 more
- Nsmce1: is active in, IBA | located in, IDA (part of embryonic stem cell; existence starts and ends during mitotic interphase) PMID:26919979; ISS; IEA; ISO
- Rest (RE1-silencing transcription factor): is active in, IBA | located in, IDA PMID:10490617; IDA PMID:14645515; IDA PMID:15907476; IDA PMID:21199191; 5 more
- Moap1: located in, ISO PMID:11060313
- Sphk1: located in, IDA PMID:29662056; IEA; ISO
- Hcfc1: located in, IDA (part of pancreas) PMID:24250814; IDA PMID:9990006; ISS; IEA; 1 more
- Thyn1: is active in, IBA | located in, IDA PMID:14601557; IEA
- Swi5: located in, IDA PMID:20976249; IEA
- Cdc16: located in, IDA PMID:14744933
- Irs1: located in, IDA PMID:12878164; ISS; IEA; ISO
- Morc2a: is active in, IBA | located in, EXP PMID:29728365; ISS; IEA; ISO
- Runx1t1 (RUNX1 translocation partner 1): is active in, IBA | located in, IDA PMID:15509789; IEA
- Csrnp3: is active in, IBA | located in, IDA PMID:17726538; IDA PMID:18291095; IEA
- Nap1l2: is active in, IBA | located in, EXP PMID:10932189; EXP PMID:17591696; IEA
- Atf3: is active in, IBA | located in, IDA (existence overlaps response to endoplasmic reticulum stress) PMID:14729979; IDA PMID:19796622; ISS; IEA; 1 more
- Haspin: is active in, IBA | located in, IDA PMID:10358056; IDA (part of spermatid; part of testis) PMID:10358056; IEA; ISO
- Wdr72: located in, IDA (part of ameloblast) PMID:31336344
- Ambra1: is active in, IDA PMID:24980959; IDA PMID:32616651; IEA; ISO | located in, EXP PMID:28362576; IEA
- Glis1 (GLIS family zinc finger 1): is active in, IBA | located in, IDA PMID:12042312; IEA
- Hmga2: is active in, IBA | located in, IDA (part of spermatocyte; part of testis) PMID:12032866; IDA (part of spermatid; part of testis) PMID:12032866; IDA (part of spermatogonium; part of testis) PMID:12032866; IDA (part of Sertoli cell; part of testis) PMID:12032866; 6 more
- Ppp4r3b: located in, IDA PMID:20876121; IEA
- Irx3: is active in, IBA | located in, IDA (part of mesenchymal stem cell) PMID:16100003; IDA (part of somatic stem cell) PMID:16100003; IEA
- Wtap: is active in, IBA | located in, IDA PMID:14681305; NAS PMID:29507755; IDA PMID:29547716; IEA; 1 more
- Spz1 (spermatogenic leucine zipper 1): is active in, IBA | located in, IDA PMID:11165476; EXP PMID:15226296; IEA
- Tenm4: located in, IDA PMID:22915103; IEA
- Nr2e3: is active in, IBA | located in, IDA (part of retina) PMID:15689355; IEA
- Fkbp3: located in, IDA (part of CNS neuron (sensu Vertebrata); part of telencephalon) PMID:15908283; IEA
- Endod1: is active in, IDA PMID:35606358
- Dnttip1: is active in, IBA | located in, ISS; IEA; ISO; ISO PMID:11473582
- Ppp4r2: is active in, IBA | located in, IDA (part of liver) PMID:20876121; ISS; IEA; ISO
- Tmpo: located in, IEA; ISO PMID:17284516
- Platr13: is active in, IDA PMID:26048247
- Rbmy: located in, IDA (part of spermatocyte) PMID:14611631; IDA (part of spermatogonium) PMID:14611631; IEA; ISO
- Kdm6b: located in, IDA PMID:23856522; IEA
- Cbx3: located in, IDA PMID:15469996; IDA PMID:20219459; IEA; ISO
- Dmp1: located in, IDA (part of odontoblast) PMID:19001636; IDA (part of dental pulp cell) PMID:19001636; IDA PMID:32256524; IEA
- Pik3r1: located in, IDA PMID:20348926
- Dlx1: is active in, IBA | located in, IDA (part of forebrain) PMID:10516593; IDA PMID:12397111; IDA PMID:12724837; ISS; 2 more
- Ctcfl: is active in, IBA | located in, IDA PMID:17048991; IEA
- Crygd: located in, IDA PMID:17652744
- Trp73: is active in, IBA | located in, IDA PMID:14555234; EXP PMID:15113856; IDA PMID:15483136; IDA (part of Cajal-Retzius cell; part of cerebral cortex) PMID:15525772; 3 more
- Zic5: is active in, IBA | located in, IDA PMID:15465018; IEA
- Drd1 (dopamine receptor D1): located in, IDA PMID:9387887
- Snx10: located in, IDA PMID:22174188; IEA; ISO
- Trp53bp1: is active in, IBA | located in, EXP PMID:11801725; IDA PMID:24001775; IEA; ISO
- Mettl14: is active in, IDA PMID:24394384; IBA; ISO | located in, IDA PMID:28914256; NAS PMID:29507755; EXP PMID:29547716; ISS; 2 more
- Ttf1: located in, IDA PMID:7720715; IEA
- Ankrd16: located in, IDA PMID:29769718; IEA
- Rlim: is active in, IBA | located in, IDA PMID:19945382; IEA; ISO
- Ddx56: is active in, IEA; ISO
- Pcdha2: located in, IDA PMID:15347688
- Rpl12: located in, IDA PMID:11809816
- Ntan1: is active in, IBA | located in, IDA PMID:10805755
- Ccnb1: is active in, IBA; ISO | located in, IDA PMID:14993286; IDA PMID:16489008; IDA PMID:17325031; IDA (part of 4-8 cell stage embryo) PMID:19376971; 3 more
- Hspb1: is active in, IBA | located in, IDA PMID:11774370; ISS; IEA; ISO
- Gins4: located in, IDA PMID:16338220; NAS PMID:17467990; NAS PMID:22474384; IEA; 1 more
- H2bl1: is active in, IBA | located in, IDA (part of spermatid) PMID:17261847
- Cenpi: located in, NAS PMID:36085283; IEA
- Hif3a: is active in, IBA | located in, EXP PMID:21546903; EXP PMID:24092767; IC PMID:9840812; IDA PMID:21546903; 2 more
- Tbrg1: is active in, IBA | located in, IEA; ISO; ISS PMID:17110379
- Neil3 (nei like 3 (E. coli)): is active in, IBA | located in, IDA PMID:16428305; IEA; ISO
- Neurog2: is active in, IBA | located in, IDA PMID:19409883; IEA
- Emsy: located in, EXP PMID:14651845; IEA; ISO
- Sox11: is active in, IBA | located in, IDA PMID:15456859; IDA PMID:19490090; IDA PMID:21527504; IEA; 1 more
- Hdac4: located in, IMP PMID:19109424; IDA PMID:22318228; IEA; ISO
- Mlxipl: is active in, IMP PMID:15496471; IDA PMID:21084751; IDA PMID:21471514 | located in, IDA PMID:15163635; EXP PMID:22466288; IEA; ISO
- Eid2: located in, IEA; ISO; ISO PMID:14585496
- Mapk6: is active in, IBA | located in, IDA PMID:15577943; IEA
- Trim8: located in, IDA PMID:11331580; IEA; ISO
- Usp22: located in, EXP PMID:27013495; IEA; ISO
- Foxa3: is active in, IBA | located in, IDA (part of liver) PMID:8306889; IEA
- Zfp59: is active in, IBA | located in, IDA (part of spermatid; part of germ cell of testis) PMID:8547218; IEA
- Luzp1: located in, IDA (part of neuron; part of cerebral cortex) PMID:8812416; ISS; IEA; ISO
- Nfix: is active in, IDA PMID:31740002; IBA | located in, IEA
- Ankrd2 (ankyrin repeat domain 2): is active in, IBA | located in, NAS PMID:12004005; IDA (part of myoblast) PMID:18302940; IDA PMID:21737686; IEA; 1 more
- Sirt7: is active in, IBA; ISO | located in, IEA; ISO
- Camk2d (calcium/calmodulin-dependent protein kinase II, delta): located in, IDA PMID:15652482; IDA (part of cardiac muscle cell; part of heart ventricle) PMID:21998325; ISO
- Slx: located in, IDA PMID:23028340; IDA (part of seminiferous tubule) PMID:8306953; ISO
- Numa1: located in, EXP PMID:19255246; ISO; ISS; IEA
- Nkx2-1 (NK2 homeobox 1): is active in, IBA | located in, IDA (part of left lung rudiment epithelium) PMID:11724907; IDA PMID:12829717; IDA (part of endodermal cell; part of foregut diverticulum endoderm) PMID:15576401; IDA (part of thyroid gland follicle) PMID:16601074; 27 more
- Trp53inp1: is active in, IBA | located in, IDA PMID:11557757; IEA; ISO
- Fabp1: is active in, IDA PMID:23747828; IBA | located in, IDA (part of jejunum) PMID:17272516
- Fam170a: is active in, IDA PMID:32588889; IBA | located in, IDA PMID:22231842; IDA PMID:32588889; IDA PMID:39868537; IEA; 1 more
- Atf2: is active in, IDA PMID:41570820; IBA | located in, IDA PMID:19948881; IEA; ISO; ISO PMID:8798441
- Dhrs7b: located in, IDA PMID:28930673; IEA
- Ubqln2: located in, EXP PMID:10549293; IEA; ISO
- Msrb1: is active in, IBA | located in, IDA PMID:14699060; IEA
- Ezh1: is active in, IBA | located in, IDA PMID:9584197; IEA; ISO
- Ikzf3: located in, IDA PMID:9155026; IDA PMID:9560339; IEA; ISO
- Txnrd3: located in, EXP PMID:11259642; EXP PMID:15901730; IEA
- Taf10: is active in, IPI with Ercc1 PMID:22323595; IDA PMID:28893950 | located in, IDA (part of spermatocyte) PMID:12665565; IDA (part of spermatid) PMID:12665565; IDA PMID:18722179; IDA (part of liver) PMID:22323595; 3 more
- Chd1: is active in, IBA | located in, EXP PMID:10199952; EXP PMID:7739555; NAS PMID:8460153; IEA; 1 more | part of, IEA
- Akt1: is active in, ISO | located in, IDA PMID:18388859; EXP PMID:20189988; IDA PMID:20333297; IDA (part of prostate gland) PMID:23786676; 2 more
- Rpa1: located in, IDA PMID:11555636; IEA; ISS; ISO
- Mlkl: located in, IDA PMID:32200799; IDA PMID:32296175; IEA
- Actl6a: located in, IDA PMID:12437990; IEA; ISO
- Tcf12: is active in, ISO | located in, ISO; IEA
- Dbf4: located in, IDA PMID:11250080; IEA
- Ube2i: is active in, IBA | located in, EXP PMID:18681895; EXP PMID:8610150; EXP PMID:9223278; ISO; 1 more
- Slc39a11: located in, IDA PMID:24089422; IEA
- Fkbp4: located in, EXP PMID:11751894; IDA PMID:8341706; IEA
- Mab21l2: located in, IDA PMID:10556287; IEA; ISO
- Tcf25: located in, IDA PMID:12107429; EXP PMID:18068114; IEA; ISO
- Jund: is active in, ISO; IEA | located in, IEA; ISO
- Syncrip: is active in, IBA | located in, EXP PMID:10734137; EXP PMID:11994298; IEA; ISO
- Six5: is active in, IBA | located in, IDA PMID:8814301; IEA
- Noc4l: located in, IDA PMID:34675215; ISS; IEA; ISO
- Etv4: is active in, IBA | located in, IDA (part of epithelium of epididymis) PMID:25512490; IEA
- Fbxo22: located in, IDA PMID:19319192; ISO
- Sohlh1: is active in, IBA | located in, IDA (part of spermatogonium; part of testis) PMID:16564520; IDA PMID:16690745; IDA PMID:28504655; IEA
- Tsnax: is active in, IBA | located in, IDA PMID:26096928; IEA
- Ddx3x: is active in, IBA | located in, EXP PMID:25050112; ISS; IEA; ISO
- Foxo3: is active in, IBA | located in, IDA PMID:12857750; IDA PMID:14966295; IDA PMID:18054315; IDA PMID:23283301; 5 more
- Psme3ip1: is active in, IBA | located in, EXP PMID:26497270; IEA; ISO
- Smarca4: is active in, IDA (part of brown adipocyte) PMID:34910916; IBA | located in, IDA PMID:10318760; IDA (part of osteoblast) PMID:15565649; IDA (part of surface ectodermal cell; part of surface ectoderm) PMID:16192310; IDA (part of surface ectodermal cell; part of limb) PMID:16192310; 9 more
- Wdr74: located in, IDA (part of compacted morula) PMID:21799883; IEA; ISO
- Setdb1: is active in, IBA; ISO | located in, IDA (part of early embryonic cell (metazoa); part of inner cell mass) PMID:14993285; EXP PMID:29728365; IEA; ISO
- Zc3hc1: is active in, IBA | located in, IDA PMID:12748172; ISS; IEA; ISO
- Nfkb1: is active in, IDA PMID:32144162; IBA; ISO | located in, IDA PMID:10395695; IDA (part of thymocyte) PMID:11931770; IDA PMID:12970181; IDA (part of macrophage) PMID:15220916; 10 more
- Deaf1: is active in, IBA | located in, IDA PMID:19668219; IEA; ISO
- Tlx3: is active in, IBA | located in, IDA (part of CNS neuron (sensu Vertebrata); part of medulla oblongata) PMID:15466398; IEA
- Rit2: located in, IDA PMID:12934100; EXP PMID:23805044; IEA; ISO
- Pwwp2b: is active in, IBA | located in, IDA PMID:34180153; IEA
- Oaz3: is active in, IBA | located in, IDA PMID:15642376; IEA
- Polr3g: is active in, IDA PMID:24107381 | located in, EXP PMID:21898682; IEA; ISO
- Gata6: is active in, IBA | located in, IDA PMID:12130579; IDA PMID:16199866; IDA (part of gut absorptive cell) PMID:16940177; IDA PMID:20123909; 6 more
- Snai1: is active in, IBA; ISO | located in, IDA PMID:12832491; IDA (part of epidermal cell; part of hair follicle) PMID:15630473; IDA PMID:17507657; IDA PMID:20890042; 2 more
- Tbx21: is active in, IBA | located in, EXP PMID:10761931; IDA PMID:15662016; IDA PMID:21690296; IDA PMID:21752992; 3 more
- H2bc27: is active in, IBA | located in, EXP PMID:15197225; IEA
- Bin1: located in, IDA PMID:8782822; ISS; IEA; ISO
- Crtc2: is active in, IBA | located in, IDA PMID:16148943; IDA PMID:16308421; IDA PMID:16684769; EXP PMID:17805301; 5 more
- Taf7l: located in, IDA (part of spermatocyte) PMID:12665565; IDA (part of spermatid) PMID:12665565; IDA PMID:15927180; IEA
- Gli3: is active in, IBA; ISO | located in, IDA PMID:12435627; IDA (part of fibroblast) PMID:19684112; IDA PMID:20360384; IDA (part of mesenchymal stem cell) PMID:23955340; 4 more
- Rbmxl1: located in, IDA PMID:10716735; ISS; IEA; ISO
- Hnrnpc: is active in, IBA | located in, IDA PMID:10716735; IDA PMID:9128719; ISS; IEA; 1 more
- Psme4: is active in, IBA | located in, IDA PMID:23706739; IEA
- Nr3c1: is active in, IBA; ISO | located in, EXP PMID:10678832; IDA PMID:11555636; IDA PMID:15870285; EXP PMID:20660300; 6 more
- Sp1: is active in, IBA | located in, IDA PMID:11004506; IDA PMID:12119294; IDA PMID:15016652; IDA PMID:15282343; 6 more
- Dpf2: located in, IDA PMID:9680388; ISS; IEA; ISO
- Morc2b: is active in, IBA | located in, IMP PMID:29329290; IEA; ISO
- Atxn1: is active in, IBA | located in, IDA PMID:20531390; EXP PMID:9778246; ISO; ISS; 1 more
- Flt4: located in, EXP PMID:20445537; IEA; ISO
- Nsd1 (nuclear receptor-binding SET-domain protein 1): is active in, IBA | located in, IC PMID:15169884; IDA PMID:18157086; IEA
- Tjp2: located in, IDA PMID:22437732; IDA (part of cortical collecting duct) PMID:25486565; IEA; ISO
- Dmrt3: is active in, IBA | located in, IDA (part of telencephalon) PMID:23056351; IEA
- Eri1: located in, IDA PMID:18438418; IEA; ISO
- Meig1: is active in, IBA | located in, IDA PMID:15328412; IEA
- Bbs7: located in, IDA PMID:22302990
- Atrip: located in, NAS PMID:11721054; IEA
- Usp11: is active in, ISS; IBA; ISO | located in, ISS; IEA; ISO
- Fmn1: is active in, IBA | located in, IDA PMID:8798555; IEA
- Pcbd1 (pterin 4 alpha carbinolamine dehydratase/dimerization cofactor of hepatocyte nuclear factor 1 alpha (TCF1) 1): located in, IPI with Hnf1a PMID:15182178; ISS; IEA; ISO; 1 more
- Thoc5: located in, IDA PMID:24315442; IEA; ISO | part of, IMP PMID:15221008
- Mlf1: is active in, IBA | located in, EXP PMID:10523300; IDA PMID:17008314; IEA
- Kash5: located in, EXP PMID:22826121; IEA
- Tbx5: is active in, IBA | located in, IDA PMID:11572777; IDA PMID:14550786; IDA PMID:16684884; IEA; 2 more
- Ppp4r3a: located in, IDA PMID:20876121; IEA
- Msra: located in, EXP PMID:15924425; IEA; ISO
- Aire: is active in, IBA | located in, IDA (part of spermatocyte; part of testis) PMID:11156688; IDA (part of spermatid; part of testis) PMID:11156688; IDA (part of oocyte; part of ovary) PMID:11156688; IDA (part of epithelial cell; part of bladder) PMID:11156688; 27 more
- Cygb (cytoglobin): located in, IDA PMID:14660570; EXP PMID:15663964; IEA; ISO
- Paxip1: is active in, IBA | located in, IDA PMID:10908331; IDA PMID:17500065; IDA PMID:20671152; IEA; 1 more
- Zfp628: is active in, IBA | located in, IDA PMID:15556296; IEA
- Tox4: is active in, IBA | located in, EXP PMID:34914893; IEA
- U2af2: located in, NAS PMID:17024186; IEA
- Ctr9: located in, IDA PMID:24036311; IDA PMID:8636124; IEA; ISO
- Klf5: is active in, IBA | located in, IDA PMID:21503901; IDA PMID:27743478; IEA; ISO
- Ip6k2: is active in, IBA | located in, IDA PMID:11502751; ISS; IEA; ISO
- Zfp1: is active in, IBA | located in, EXP PMID:20624068; IEA
- Nif3l1: located in, IDA PMID:12522100; IEA
- Bmi1 (Bmi1 proto-oncogene, polycomb ring finger): located in, IDA (part of somite) PMID:17107999; ISS; IEA; ISO; 1 more
- Vcp: is active in, IBA | located in, EXP PMID:33590678; ISS; IEA; ISO
- Sik1: is active in, IBA | located in, IDA PMID:12200423; IDA PMID:12624099; IDA PMID:16817901; IEA; 1 more
- Nabp1: located in, IDA PMID:16533169; ISS; IEA; ISO
- Celf1: is active in, IBA | located in, TAS PMID:11158314; IDA (part of heart) PMID:15830352; IDA (part of spermatid; part of testis) PMID:17130239; IDA (part of heart) PMID:19075228; 3 more
- Marchf7: is active in, IBA | located in, IDA (part of brain; part of epithelial cell) PMID:18410486; ISS; IEA; ISO
- Ddx11: colocalizes with, ISO | is active in, IBA | located in, ISS; IEA; ISO
- Dnase1l3: is active in, IBA | located in, IDA PMID:12050166; ISS; IEA; ISO
- Emx1: is active in, IBA | located in, IDA PMID:29263200; IEA; ISO PMID:20887964
- Tia1 (cytotoxic granule-associated RNA binding protein 1): located in, IDA PMID:12388085; IDA PMID:16278295; IEA; ISO
- Foxp3 (forkhead box P3): is active in, IBA; ISO | located in, IDA PMID:16769892; IDA (part of CD4-positive, alpha-beta T cell) PMID:17028180; IDA PMID:17377532; IDA PMID:18368049; 4 more
- Txn1: is active in, IBA | located in, IDA PMID:11213470; IDA (part of cardiac muscle cell) PMID:18555775; IEA; ISO
- Nfkb2: is active in, IBA; ISO | located in, IDA (part of trophoblast cell) PMID:10402669; IEA; ISO
- Tle5: located in, IDA PMID:12050133; IDA (part of CNS neuron (sensu Vertebrata); part of hypothalamus) PMID:16002402; IDA PMID:19796622; IEA; 1 more

Identifier: GO:0005634
Synonyms: cell nucleus
Parent terms: is a intracellular membrane-bounded organelle
Child terms with annotated genes: nuclear envelope (553); nuclear microtubule (1); nuclear lumen (5894); nuclear inclusion body (13); germ cell nucleus (32); megasporocyte nucleus (1); pronucleus (24); nuclear protein-containing complex (2405)
